Insulin-resistant diabetes mellitus
Homo sapiens, DisGeNET, all sources

UMLS: C0854110
Class: Disease or Syndrome

Score 0.1 to 0.3 (15):
INSR, AKT2, LMNA, CIDEC, LEP, LEPR, LIPE, PIK3R1, PPARG, XRCC4, ALMS1, EIF2AK3, ZMPSTE24, DCAF17, NSMCE2

Score below 0.1, mostly text-mined (6):
- IGF1 (insulin like growth factor 1)
- ALB (albumin)
- CASR (calcium sensing receptor)
- GH1 (growth hormone 1)
- PRKAG2 (protein kinase AMP-activated non-catalytic subunit gamma 2)
- APOA5 (apolipoprotein A5)
